Gene list: nlrp3 inflammasome complex
Species: Homo sapiens
Database: Harmonizome dataset GO Cellular Component Annotations 2015
Description: A protein complex that consists of three components, NLRP3 (NALP3), PYCARD and caspase-1. It is activated upon exposure to whole pathogens, as well as a number of structurally diverse pathogen- and danger-associated molecular patterns (PAMPs and DAMPs) and environmental irritants. Whole pathogens demonstrated to activate the NLRP3 inflammasome complex include the fungi Candida albicans and Saccharomyces cerevisiae, bacteria that produce pore-forming toxins, including Listeria monocytogenes and Staphylococcus aureus, and viruses such as Sendai virus, adenovirus, and influenza virus. (Gene Ontology, GO_0072559)
Link: http://amigo.geneontology.org/amigo/term/GO:0072559
Set type: cellular component

Genes (7):
- CASP4 (caspase 4)
- CASP1 (caspase 1)
- CARD8 (caspase recruitment domain family member 8)
- CASP5 (caspase 5)
- CASP12 (caspase 12 (gene/pseudogene))
- PYCARD (PYD and CARD domain containing)
- NLRP3 (NLR family pyrin domain containing 3)
